GO term: positive regulation of dendritic cell differentiation
Species: Rattus norvegicus
Database: Gene Ontology annotations
Description: Any process that activates or increases the frequency, rate or extent of dendritic cell differentiation.
Identifier: GO:2001200
Parent terms: is a positive regulation of leukocyte differentiation; is a regulation of dendritic cell differentiation
Regulates: positively regulates dendritic cell differentiation
Aspect: biological process
Evidence codes: IDA direct assay; ISO sequence orthology

Genes annotated directly (5):
- Lgals5 (galectin 5): involved in, ISO
- Ager (advanced glycosylation end product-specific receptor): involved in, ISO
- Cd40lg (CD40 ligand): involved in, IDA PMID:18384807
- Hmgb1 (high mobility group box 1): involved in, ISO
- Zbtb46 (zinc finger and BTB domain containing 46): acts upstream of or within, ISO

Shown not to apply (2):
- Lgals1 (galectin 1): involved in, ISO
- Lgals3 (galectin 3): involved in, ISO
